GO term: response to exogenous dsRNA
Species: Drosophila melanogaster
Database: Gene Ontology annotations
Description: Any process that results in a change in state or activity of a cell or an organism (in terms of movement, secretion, enzyme production, gene expression, etc.) as a result of an exogenous double-stranded RNA stimulus.
Identifier: GO:0043330
Synonyms: response to exogenous double-stranded RNA
Parent terms: is a response to dsRNA
Child terms with annotated genes: immune response involved in response to exogenous dsRNA (2)
Aspect: biological process
Evidence codes: IDA direct assay

Genes annotated directly (1):
- cGlr1 (cGAS-like receptor 1): involved in, IDA (part of defense response to virus) PMID:34261127

Further genes annotated to more specific terms (1):
cGlr2
